microRNA set: Sart1
Species: Mus musculus
Database: miEAA, miRTarBase mature

microRNAs (2):
mmu-miR-190a-5p, mmu-miR-149-5p
